microRNA set: Slc16a10
Species: Mus musculus
Database: miEAA, miRTarBase mature

microRNAs (15):
- mmu-miR-466d-3p
- mmu-miR-466e-3p
- mmu-miR-329-3p
- mmu-miR-362-3p
- mmu-miR-466a-3p
- mmu-miR-466m-3p
- mmu-miR-297b-3p
- mmu-miR-1b-5p
- mmu-miR-466o-3p
- mmu-miR-466i-3p
- mmu-miR-466b-3p
- mmu-miR-466c-3p
- mmu-miR-467g
- mmu-miR-466f-3p
- mmu-miR-466p-3p
